response to odorant
Canis lupus familiaris, Gene Ontology annotations

Any process that results in a change in state or activity of a cell or an organism (in terms of movement, secretion, enzyme production, gene expression, etc.) as a result of an odorant stimulus. An odorant is any substance capable of stimulating the sense of smell.

Identifier: GO:1990834
Parent terms: is a response to chemical
Aspect: biological process
Evidence codes: IBA biological aspect of ancestor; IEA electronic annotation

Genes annotated directly (3):
- CFAP69 (cilia and flagella associated protein 69): involved in, IBA; IEA
- CNGB1 (cyclic nucleotide gated channel subunit beta 1): involved in, IEA
- SLC24A4 (solute carrier family 24 member 4): involved in, IEA
